Organism: Homo sapiens
Source: Harmonizome dataset GO Biological Process Annotations 2025
Set type: biological process
Association: gene-biological process associations from curated gene annotations
Measurement: association by literature curation

Genes (21):
- ACVR1 (activin A receptor type 1)
- ACVRL1 (activin A receptor like type 1)
- ADAMTS5 (ADAM metallopeptidase with thrombospondin type 1 motif 5)
- BMP2 (bone morphogenetic protein 2)
- BMP4 (bone morphogenetic protein 4)
- BMPR1A (bone morphogenetic protein receptor type 1A)
- ENG (endoglin)
- GATA5 (GATA binding protein 5)
- HEY1 (hes related family bHLH transcription factor with YRPW motif 1)
- HEYL (hes related family bHLH transcription factor with YRPW motif like)
- ISL1 (ISL LIM homeobox 1)
- MDM4 (MDM4 regulator of p53)
- NANOS3 (nanos C2HC-type zinc finger 3)
- NOTCH1 (notch receptor 1)
- PROC (protein C, inactivator of coagulation factors Va and VIIIa)
- SMAD2 (SMAD family member 2)
- SOX9 (SRY-box transcription factor 9)
- TBX2 (T-box transcription factor 2)
- TBX20 (T-box transcription factor 20)
- TGFB2 (transforming growth factor beta 2)
- TGFBR2 (transforming growth factor beta receptor 2)

Set: endocardial cushion morphogenesis
The process in which the anatomical structure of the endocardial cushion is generated and organized. The endocardial cushion is a specialized region of mesenchymal cells that will give rise to the heart septa and valves. (Gene Ontology, GO_0003203)
Link: http://amigo.geneontology.org/amigo/term/GO:0003203
